# CUX1 (cut like homeobox 1)

Organism: Homo sapiens
Source: ChIP-Atlas target genes
Method: ChIP-seq peaks within 1 kb of the transcription start site, averaged over public experiments; at most 1,000 genes are listed

Genes ranked by mean peak score (1000):
ABR, MTRNR2L2, MTRNR2L8, CUX1, MOB1B, IL1R1, VILL, MARCHF2, DNAJB2, NFE2, BNIP3L, ACBD4, PPOX, TIMCC, MAN2A2, RGPD2, RGPD1, RIPOR3, RFX1, LYL1, TAL1, BTNL10P, ST6GAL1, GYPB, CA1,
HERC1, SLFN14, TFR2, HMX3, PI16, TMEM214, GYPE, C3orf86P, ANK1, ABHD16A, GYPA, KIAA1586, ZSCAN31, SACK1A, PRR5, FKBP8, SDE2, POLM, CMIP, TMEM9, C21orf58, HMBS, GP1BB, ATG4D, TMCC2,
CFAP410, ZNF451, CHCHD2, CCRL2, DENR, RUNX1T1, S100Z, PCIF1, TMBIM1, SLC38A8, LATS1, TTI2, CASS4, SLC14A1, SEPTIN9, BLVRB, SLC25A25, NAIF1, YJU2, LYNX1-SLURP2, LYNX1, SPINK4, ERMAP, COX16, RAD51AP2,
CD59, SPMIP8, PLSCR2, UROD, SIRT4, MAP1LC3B2, SYPL1, TCP11L2, HDAC6, PPARD, CAB39, KEL, PPP6R3, TMPPE, GLB1, NPAT, ATM, CDK12, PSMD5, FOXO3, HLTF, PTMS, STK17A, KDM8, GP6,
BNIP2, NUDT15, GRAP2, RHOT1, RPP21, GUK1, MST1, MTRNR2L9, SPI1, TBX19, SNRNP35, HEMGN, LUC7L2, CNKSR3, WRN, QRICH1, IGSF8, ASIC4, ARF3, DDIT4, TLE2, USP9X, CARHSP1, KLF1, LBR,
RPS11, SPN, AP1M1, AQP8, SAMD4A, MYO1C, ECHDC3, CPQ, KPNA6, ARCN1, MAP2K2, KMT5A, CAT, ERCC6L2, TUBGCP5, PIP5K1C, RABEP2, TIGAR, SLC25A37, EHBP1L1, PRDX1, CLN8, RAB3IL1, WNK4, GSE1,
PTPRN2, HEPH, PKM, NOSTRIN, GRTP1, BTBD10, GCSAML, BROX, AIDA, USP6NL, EPB42, APOC1, CECR2, TMEM64, NCOA4, RDH11, TIMM10, MYO18A, OR52A1, CCT8, STAU2, EIF4E, SPAST, SPECC1, TMC6,
RPL12, LRSAM1, DMTN, TIPIN, PIM1, H2AC15, PCCB, POLR3B, BRI3BP, ANKFY1, TAS1R1, NOL9, STXBP4, COX11, DRC4, UBASH3A, ABCC5, DEDD, ASXL1, ZFHX2, CDC5L, YWHAH-AS1, SCAMP5, IL40, DARS1,
SNRNP70, RHBDD1, TNFAIP8, KYAT1, PRPSAP1, CEP68, PUF60, NOS3, PTPN4, TMEM209, PIGO, TMPRSS11F, CHPT1, LAPTM4B, IBA57, SLC39A3, SLC26A8, PKHD1L1, COQ9, CIAPIN1, AIG1, ATMIN, ABCB6, SPTB, MARCHF7,
ADCY3, STEAP3, FAM178B, POU3F2, ART4, VCP, ICAM2, TUBD1, RPS6KB1, OBSL1, INHA, MAD1L1, WDR74, SMG5, TCFL5, ILF2, CHAF1A, TMEM161A, ZBED11, RPL36, MIA3, PBLD, HNRNPH3, PALB2, MAPK14,
CRKL, PTGS1, TMCC3, RPS19, SKA3, MRPL57, PITHD1, FTH1, TMEM18, KIAA0930, HBM, RHCE, DHRS9, ATP2C1, STYXL1, CRYAB, IFI16, EXPH5, CAST, ZNF510, STRIP1, P4HB, FCER2, CLTCL1, STMP1,
COG3, WDR12, GBA1, CARF, RILP, TMCO6, PLAAT5, FNBP1L, TMCC1, KRT77, BLCAP, HHIP, BRD3OS, ZNF808, SKAP2, TMEM87B, AHCYL2, H2AZ2, ABCF3, TSPYL6, NCAPG, DMBX1, RPS6KC1, ZNF784, NAA35,
HK1, DAAM1, SLC25A11, RNF167, SPAG17, OXSM, NGLY1, ABCB8, DHX9, IREB2, MBNL1, AARS2, FGFR3, NOP14, GRK4, CCNQ, DAB2, CASP2, MRM1, ACSL1, CYB5R3, BANP, PREP, KMT2A, GSTA4,
RANGRF, XPC, LSM3, MYO18B, PRAME, UTP25, SEC22C, WIPI1, HTRA2, RPS29, SPATC1L, PPP4R3B, SLC25A4, ALDH1A2, ZZZ3, SLC15A4, HEPACAM2, PNMT, TMEM248, ECHS1, EIF2AK2, PPP1R3D, MYL12A, FAM217B, FMC1-LUC7L2,
FMC1, RIF1, PAXBP1, ITPKC, COQ8B, RNF145, SRSF10, MTO1, G0S2, CCDC43, ZBTB7A, RPL10A, GRHL3, XRCC4, TMEM167A, TBL1X, SH2B3, TMEM131L, NFIA, MRPS15, ODAD1, PRXL2B, MPND, TRIM16L, PCBP3,
RUSF1, TNFRSF19, SYCN, ALDH3B1, WDR45B, RBBP5, RHD, COX7A2L, PSMD3, DNAJC1, MMS22L, SHC2, ALOXE3, HEXIM2, ELOVL1, NAP1L1, SLC45A4, PGP, ERGIC2, AKAP11, SFRP5, ICMT, UHRF2, FNBP1, RABGAP1L,
BNIP3, SLC22A31, USP15, SLC18B1, PCGF5, PARD6B, UBE2D2, EZR, CDC20, MTRNR2L10, SNX8, SS18L2, LY6E, ZKSCAN2, ITGA2B, CS, TSHB, ZNF202, OR2AT4, ENKUR, LPXN, C2orf66, AXL, MS4A6A, CPXM1,
CBFA2T3, SUPT5H, PPP1R16B, INO80B, UBTD2, FNBP4, NMT2, ACP5, TOP2B, CUL3, CHM, ADNP, RNF34, MVD, VWA5A, DUXB, ZNF165, ERN1, OR51T1, NUP214, THRAP3, ZNF93, HNMT, SNRPB2, TTC23,
LRRC28, SNRPD2, QPCTL, WDR73, RBPJ, SMIM10L2B, PCM1, GPR146, AMBRA1, VWA7, LSM14A, UBIAD1, CSTF1, AURKA, SGIP1, MMD, TMEM237, GALNT1, COPB2, CTNNA2, TRIM6-TRIM34, TRIM6, AKAP1, PGC, GPHRA,
MAST4, DOLPP1, ST7, DCTN5, TTC39A, GCK, SHF, ILKAP, ZNF623, THG1L, EXOSC5, BCKDHA, GPHRB, GDF2, CLIC2, TARDBP, UBXN8, TMEM167B, MRPS23, NKTR, RPS28, NDUFA7, EXOC2, HNRNPA3, MRPL40,
HIRA, SUGP1, MAU2, COLEC12, TMEM52, EPC1, IL33R, ZNHIT3, ZCCHC14, EIF2B3, CILP, CIMAP1D, MATR3, FTCDNL1, LOC102725023, KIR2DS2, KIR2DL3, KIR2DL2, KIR2DL1, STOML1, MED1, SARS1, PRXL2A, APOOL, RAB22A,
ETFA, YPEL1, CFAP107, NOL11, ZFP91, MORC3, MYRIP, P2RX6, HSBP1, ANPEP, PLAAT3, TMEM59, ATF2, RPN2, MAP10, OSBP2, SUMO3, PCDHB3, CCDC59, GMDS, ADGRG7, SLC17A2, CELA2A, DHRS12, SNX12,
MYBPHL, FAN1, NAA38, CYB5D1, KRTCAP3, FURIN, APOBEC3C, LGR6, LYZ, COX19, CCDC12, ZBTB2, KNL1, RELL1, SYNPO, KDM7A, SYNRG, SND1, AK7, DMXL2, COL18A1, MRGPRE, C6orf89, CLPTM1, SRCAP,
LOC730183, VPS13D, HDDC2, COASY, LAMP1, SF1, ETFDH, C4orf46, IQSEC3, PURA, FSIP1, ZNF385A, ATG16L2, TOP3B, FAM135A, CCNC, MILR1, CDCA7, MS4A3, PPP2R2A, FBRSL1, PDE2A, CHRNA5, LEMD2, ARHGAP17,
UTP3, TSLIG1, RBBP4, NXN, COPS7A, RPL22, DDHD2, ZNF346, TBP, PSMB1, KIN, ATP5F1C, SPDEF, MBTPS1, CTSS, NDUFAB1, TMED1, ZYG11A, IL15RA, STXBP6, TPRG1L, EDEM2, THAP7, NBPF1, KLHDC8B,
GXYLT1, CNOT1, UBE3C, TFAP4, KIAA1217, CDC27, NDEL1, WDR47, CNP, FYN, CEP350, MYC, CLDN14, GFPT1, HOXB9, DIXDC1, R3HDM2, SPDL1, SURF6, PTGDS, IGF1, GATA1, RHAG, DPH1, CAND1,
CD2AP, NCR1, GSTO1, RFT1, CIMAP1B, SPTA1, STON2, MICOS10-NBL1, MICOS10, DOP1B, OPLAH, SDHAF4, SHPRH, CXCL2, CLK3, IKZF2, SLC18A2, SEC14L4, NIBAN2, LARP4, ZNF652, TAOK1, PIH1D1, DLC1, ASMTL,
RPL17-C18orf32, RPL17, MMAA, CMTM6, ABCA7, INKA2, DDX20, WDR77, CCDC50, ATP5PB, RBSN, MEF2C, RUMY1, VKORC1L1, AP3S2, SEC62, LRIG2, POLR2D, MTFR1, GHRL, RUMY2, EIF5, RFC5, FTSJ1, USP12,
PSMA1, RAD54L, IQGAP2, DNAJB4, ZBTB24, NNMT, EHD1, YARS1, S100PBP, LSM11, TRMT2A, RANBP1, PHACTR3, ITM2A, GRB10, SERPINB1, CAMK2G, C1orf74, PPP6R1, EIF4A3, GPR83, LSM14B, NFE2L2, PRSS16, FBH1,
HSD11B2, SLC13A3, CXXC5, CFAP298, TBCD, UBR3, TREML2, SNAP29, PI4KA, PLVAP, F8, SUV39H1, MAOA, IQUB, SHBG, SAT2, LACTB, OGDH, LRP10, ARID4A, SFXN5, BRD10, POP7, ADARB1, BABAM1,
HHAT, COL9A1, SH3BGRL, LPIN2, ATF7-NPFF, ATF7, ZNF512B, GPATCH3, CAPN1, MEX3B, IDNK, WNT3, OTX1, POLG, SLC25A1, BBLN, CXCL3, SMARCD2, DNAJC27, MAPK15, RTL10, GNB1L, CSTF2T, DCTN2, KIAA1191,
SRRT, FMN1, JOSD2, ELAC2, CPOX, HOXB4, PTCD1, CPSF4, HES1, NPTN, RELCH, PIGN, BTG2, KCNMB3, RBM48, PEX1, SAMD1, TIA1, SPRTN, EXOC8, RC3H2, RPL27A, DUSP10, SDSL, H4C4,
KDM3A, SCN9A, AHCTF1, TMCO1, ING5, LBX2, RSRC1, ZNF414, EXOC3L4, KRTAP2-4, DLG2, ALKBH7, WIZ, DTNB, AIP, OS9, TCAF2, VAMP4, ADD1, OSTF1, NMRK1, AGO1, CCL24, IFRD2, TAB3,
MSH3, ZNF341, RAB33B, AURKAIP1, SAP130, FCGR2A, CEP85L, POFUT1, PLAGL2, USP54, BCAS1, PCK1, CCDC88A, AGA, FKBP5, TNFRSF1B, CPLX1, C8orf33, TRMT112, PRDX5, RPL23A, PGAM1, F11R, RASA4B, INTS8,
FBL, MLC1, SLC23A1, MYADM, AMFR, TNXB, DOP1A, RICTOR, AMPD3, TRIP4, SPMAP2L, VAMP5, NFYC, GRB2, MAGEA6, KRT8, HEATR5A, CACNA2D4, RCC1, ABCG2, KLHL26, NFKBIZ, ASXL2, GPBP1, SIX5,
RASSF4, ISG20, EFHC1, GNE, PPP1R12B, GNB3, NPAS4, SSBP1, PKLR, LMBR1, FLVCR2, MLST8, SCIN, MPV17L2, CRLF3, ADTRP, LYPD4, LCOR, DHRS4, GFOD1, PCNX3, PTK2, DOK3, TAOK3, NR2F6,
ATP8A2, RNF43, BTN3A2, FNDC11, PLA2G15, WDR27, SENP5, C6orf120, FAM76A, ARID5B, FGD2, FBXL18, DDX5, HBP1, SYF2, SCYL1, GAB3, CLP1, LTV1, PLEKHO2, TBC1D5, KIR3DL2, LPIN1, SREBF1, SULF2,
SH2D3C, ADGRF3, POLDIP3, COXFA4, ISYNA1, ICAM4, GINS3, IKZF4, SNX18, RBBP6, TIPE1, TRAPPC2, PLA2G12A, OFD1, KRAS, PHF19, NT5C2, COL6A5, BAIAP2, ZRANB2, YOD1, TRIM33, C7, RNF168, ACKR1,
AHI1, RPS6, NBPF11, VDAC3, PITRM1, MAGEA3, BMAL1, NT5DC3, NBPF12, FARP2, RPS15A, QSOX2, RNPC3, GRWD1, EVI5L, CENPF, MIR3667HG, RBM15, RAB18, TMEM161B, PRR13, RPS8, ACVR1, UBE2M, KIR3DL3,
KIR2DS5, KIR2DS3, HSPA4, FERMT3, POLR2E, FBXW5, C8G, ANAPC4, TTYH3, SIRT1, PFKFB2, TSPYL4, DSE, ADCK5, SLC26A11, SGSH, SEC63, SACK1F, SKIL, ACOT7, PEX14, KIFC2, ZFTRAF1, DYNC2H1, ID3
